Organism: Homo sapiens
Source: Harmonizome dataset GeneRIF Biological Term Annotations
Set type: biological term
Association: gene-biological term associations from literature-supported statements describing functions of genes
Measurement: association by literature curation

Genes (25):
- ADAM9 (ADAM metallopeptidase domain 9)
- BAG1 (BAG cochaperone 1)
- BRAF (B-Raf proto-oncogene, serine/threonine kinase)
- CD44 (CD44 molecule (IN blood group))
- EGFR (epidermal growth factor receptor)
- ENG (endoglin)
- FADD (Fas associated via death domain)
- HRAS (HRas proto-oncogene, GTPase)
- IL6 (interleukin 6)
- KNSTRN (kinetochore localized astrin (SPAG5) binding protein)
- MET (MET proto-oncogene, receptor tyrosine kinase)
- MMP2 (matrix metallopeptidase 2)
- MMP26 (matrix metallopeptidase 26)
- MMP7 (matrix metallopeptidase 7)
- MMP9 (matrix metallopeptidase 9)
- MSH2 (mutS homolog 2)
- PARP1 (poly(ADP-ribose) polymerase 1)
- PRKCD (protein kinase C delta)
- RAP1GAP (RAP1 GTPase activating protein)
- SLC12A2 (solute carrier family 12 member 2)
- SOX2 (SRY-box transcription factor 2)
- TP53 (tumor protein p53)
- TP63 (tumor protein p63)
- TYMS (thymidylate synthetase)
- XIAP (X-linked inhibitor of apoptosis)

Gene list: sccs
